Organism: Homo sapiens
Source: Enrichr library DGIdb Drug Targets 2024
Set type: protein targets of a drug or compound
Resource: https://dgidb.org/

Genes (18):
- BRAF (B-Raf proto-oncogene, serine/threonine kinase)
- MTOR (mechanistic target of rapamycin kinase)
- PI4KA (phosphatidylinositol 4-kinase alpha)
- PIK3C2A (phosphatidylinositol-4-phosphate 3-kinase catalytic subunit type 2 alpha)
- PIK3C2B (phosphatidylinositol-4-phosphate 3-kinase catalytic subunit type 2 beta)
- PIK3C2G (phosphatidylinositol-4-phosphate 3-kinase catalytic subunit type 2 gamma)
- PIK3C3 (phosphatidylinositol 3-kinase catalytic subunit type 3)
- PIK3CA (phosphatidylinositol-4,5-bisphosphate 3-kinase catalytic subunit alpha)
- PIK3CB (phosphatidylinositol-4,5-bisphosphate 3-kinase catalytic subunit beta)
- PIK3CD (phosphatidylinositol-4,5-bisphosphate 3-kinase catalytic subunit delta)
- PIK3CG (phosphatidylinositol-4,5-bisphosphate 3-kinase catalytic subunit gamma)
- PIK3R1 (phosphoinositide-3-kinase regulatory subunit 1)
- PIK3R2 (phosphoinositide-3-kinase regulatory subunit 2)
- PIK3R3 (phosphoinositide-3-kinase regulatory subunit 3)
- PIK3R4 (phosphoinositide-3-kinase regulatory subunit 4)
- PIK3R5 (phosphoinositide-3-kinase regulatory subunit 5)
- PIK3R6 (phosphoinositide-3-kinase regulatory subunit 6)
- PTEN (phosphatase and tensin homolog)

Gene list: BYL719
